# hawkinsinuria

Organism: Drosophila melanogaster
Source: Alliance of Genome Resources disease annotations
Evidence codes: IEA electronic annotation

An amino acid metabolic disorder characterized by a defect in tyrosine metabolism with transient metabolic acidosis and tyrosinemia that improves with a phenylalanine and tyrosine restricted diet and presence of the hawksin metabolite in the urine throughout life that has material basis in heterozygous mutation in HPD on chromosome 12q24.31.

Associated genes (1):
- Hpd (4-hydroxyphenylpyruvate dioxygenase): implicated via orthology, IEA based on HPD (Hsa)

Identifier: DOID:0111362
Synonyms: 4-alpha-hydroxyphenylpyruvate hydroxylase deficiency; 4-HPPD deficiency; 4-hydroxyphenylpyruvic acid dioxygenase deficiency
Parent terms: is a autosomal dominant disease; is a tyrosinemia
